Gene list: PF-382
Species: Homo sapiens
Database: Enrichr library DepMap WG CRISPR Screens Broad CellLines 2019
Set type: genes whose CRISPR knockout reduces the fitness of a cancer cell line
Resource: https://depmap.org/

Genes (343):
ARID3A, UBE2O, ATP6V0A2, LDB1, HMGCL, ZNF728, GFPT1, OR4D2, COX10, BRD2, MCM10, DDN, NRAS, DDX39A, OGDH, MAPK6, COA6, ALAD, DCPS, PPCS, CYP4F11, FDX1, DPH1, PIGB, CENPL,
CEP68, EIF4E2, SMAGP, ACSL3, GET4, RPUSD4, AMBRA1, KRTAP19-3, RFC1, CBFB, RARRES2, DLST, RFFL, ZAP70, STXBP1, TRNP1, VPS37C, OR2A1, NPIPA5, NMNAT1, PTTG1, TNS2, KCNK5, AP2A1, FIS1,
MIB1, RAB7A, SUCLA2, OR10C1, TRPM2, USP17L5, MSRB1, TUBB4A, PMM2, KDM4A, UPF3A, PHKG1, AAAS, MEN1, FABP5, RBPJ, WSB1, CTBP2, BCL11B, EPB42, SLC16A1, KCNJ4, H2BC10, MPP3, STK11,
WDR83, UBE2C, DNAJB6, TAF3, PRKAR1A, SMUG1, WBP1L, PAXIP1, HCRTR1, PRR22, EPC2, PSENEN, MTHFD1, FH, LDLR, RHOA, MTRNR2L3, COG6, DPPA5, LIPT1, OR1E2, MYT1L, UCN, PRODH, ALAS1,
DPF2, PSAT1, LMAN2, POGLUT1, FPGS, OVOL2, KGD4, DARS2, CCDC144NL, TP53I3, UMPS, CCND3, CMIP, CDCA3, GATAD1, PSEN1, SLC38A2, MRPL48, STT3B, KRTAP9-4, PGM3, PTMA, ATP2C1, SMARCA5, EBI3,
WASHC3, PFAS, NEMF, CENPP, MRPL47, TEPSIN, PCSK7, CCNB1IP1, SUCLG1, GART, ABT1, ATIC, DAZAP1, GGTLC1, PRSS50, TRIM28, TRAF2, ODAD1, GTF2H2, LINC02875, GCSH, COX11, ARMH1, MGAT1, TMEM161B,
PSMD9, EED, DMRTA2, NAGLU, OGFOD1, RAD50, GFM2, ATP1B3, INS, MBNL1, H2BC3, DPPA3, IRX3, WDR48, GPI, PEF1, DOLPP1, LSM10, UGP2, RNASEH2A, ASS1, C1QTNF1, NUP37, BAK1, CHLSN,
LCN10, DLD, ASB6, PTAR1, SMARCA4, YWHAZ, BBLN, COMMD8, DNM1, SRRD, ZNF335, KIF18B, ACLY, MEX3A, SPDYE1, CYP2C18, ATF6, CDH5, SLC35G6, TYMS, RAB4A, NSUN4, PI4KB, STN1, VPS54,
IPPK, TIPRL, RIPK3, COXFA4, OGFR, UBE2G2, KMT5A, FANCM, NCSTN, IDH3A, ARPC2, LIAS, CBLN1, MSI2, RAB21, TRMT61A, MAML1, CYFIP1, ACTR3, NOTCH1, RNASEH2B, CEP55, MZF1, SLC25A25, KRTAP15-1,
PTP4A2, DHFR2, CCNC, COQ5, MRPS2, HMBS, SSB, ZNF675, CEBPA, MEAF6, TTC7A, MRPL22, RBM33, MRPL23, NIPBL, SGPP1, GPHRA, CDRT15P3, LRRC15, DNAJC19, ARID1A, RPL35A, WASHC4, GCLC, POLR1G,
EGLN2, POTEC, SMARCC1, LCN8, MTRNR2L1, FAM161B, RAB1B, MRPS28, PPP1R14B, SLC20A1, RFK, BCAN, GPATCH1, SLC2A1, CS, GRINA, ANKS6, SLC3A2, PGLS, USH1G, FECH, COX16, KCTD5, MYB, ST20,
H2BC15, BCL2L2, SLX9, ACD, SLC25A19, CLK2, HSPA8, DDX39B, STRA13, COMMD3, NAMPT, SEPHS1, PIK3CD, ABCG1, COX4I1, GOLGA6L6, LMO2, LYZL4, PDSS1, RHOH, UXS1, H2AC14, APC, CAD, PPCDC,
UCN2, SET, ST6GALNAC4, DPH5, COX6B1, DPH2, CTAGE9, ZC3H11A, EP300, RBP3, VPS52, ADCY3, CSK, ABCC3, RADIL, CENPS, CPAMD8, ADNP, PAICS, ZFP57, GATA3, INTS12, GALE, WDR59, MAPKAP1,
DROSHA, RPIA, OR8A1, FOXL2, KMT2D, H2AC18, H2BC18, MINDY2, CTC1, MRPL51, ADSS2, CARS2, TMEM82, RUNX1, CFAP300, WASHC5, VPS35L, YTHDF2
